# neurotransmitter receptor transport postsynaptic membrane to endosome

Organism: Gallus gallus
Source: Gene Ontology annotations
Aspect: biological process
Evidence codes: IEA electronic annotation

Vesicle-mediated transport of a neurotransmitter receptor complex from the postsynaptic membrane to the postsynaptic early endosome.

Genes annotated directly (1):
- MKLN1 (muskelin 1): involved in, IEA

Identifier: GO:0098968
Parent terms: is a vesicle-mediated transport; is a receptor localization to synapse
